antigen processing and presentation of peptide antigen
Homo sapiens, Harmonizome dataset GO Biological Process Annotations

The process in which an antigen-presenting cell expresses peptide antigen in association with an MHC protein complex on its cell surface, including proteolysis and transport steps for the peptide antigen both prior to and following assembly with the MHC protein complex. The peptide antigen is typically, but not always, processed from an endogenous or exogenous protein. (Gene Ontology, GO_0048002)

Link: http://amigo.geneontology.org/amigo/term/GO:0048002
Set type: biological process
Association: gene-biological process associations from curated gene annotations
Measurement: association by literature curation

Genes (186):
PSMD1, PSMD7, DNM2, PSMD12, CYBB, KIF23, PSMB10, ULBP2, ITGAV, AP1M2, PSMD10, PSMA6, KIFAP3, KIF3B, PSMA7, HLA-DRA, KIF15, FCGR1BP, SEC13, PSMB2, KLC1, KIF22, PSMD4, NPEPPS, ERAP1,
RAET1E, HLA-DRB5, NCF2, PSMD14, DCTN4, KIF2A, CTSE, UBE2A, PSMC3, TAP1, CLTA, ARF1, KIF26A, KIF4A, CALR, MARCHF8, NCF4, DYNC1LI2, TPP2, DCTN2, KIF4B, PSME4, HLA-DRB1, PSMD8, SH3GL2,
CD74, AP1M1, DCTN1, DYNLL1, UBB, TAPBP, UBC, SEC23A, PSMC1, PSMB7, CTSF, PSMB6, HLA-F, B2M, FCER1G, CENPE, PSMA1, KIF5A, AP1G1, SEC61B, SAR1B, MR1, CTSS, HLA-E, CTSD,
TRAF6, PSME3, PSME1, ITGB5, FCGR1A, AP2M1, PSMB9, PSMD11, PSMA4, SEC61G, AP1S2, HFE, ULBP3, DYNC1H1, AP1S1, ABCB5, BCAP31, PSMB8, RILP, RACGAP1, HLA-DPA1, OSBPL1A, PSMB11, HLA-G, KIF2B,
SLC11A1, HLA-DQB2, HLA-DRB4, SEC61A1, PSMA2, ERAP2, KIF3C, PSMC6, PSMD13, PSMA8, DYNC2H1, CYBA, SEC24A, HLA-DPB1, HLA-DMB, DCTN5, PSMD9, SEC24C, PSMB4, MARCHF1, KIF11, HLA-DOB, PSMC5, CTSL, HLA-DRB3,
CD207, NCF1, HLA-DQB1, ACTR1A, AP1S3, KIF3A, RAET1L, IFI30, PSMB5, UNC93B1, AP2A1, PSMD3, CTSV, SEC24B, DYNC1I2, PSMF1, DCTN6, RAB7A, PSME2, PSMD5, LGMN, AZGP1, CANX, DYNC2LI1, SPTBN2,
PSMA3, PSMC4, PSMB1, KIF18A, PSMD2, SEC31A, ACE, AP1B1, ULBP1, PSMD6, PSMC2, LNPEP, CLTC, KIF2C, CD36, DCTN3, ABCB9, TAP2, RPS27A, DYNC1I1, PDIA3, HLA-DQA2, HLA-DOA, DYNLL2, AP2A2,
UBA52, PSMB3, KLC2, SEC24D, SEC61A2, BLMH, AP2B1, PSMA5, RAET1G, ACTR1B, AP2S1
